GO term: receptor tyrosine kinase binding
Species: Xenopus tropicalis
Database: Gene Ontology annotations
Description: Binding to a receptor that possesses protein tyrosine kinase activity.
Identifier: GO:0030971
Parent terms: is a signaling receptor binding; is a protein tyrosine kinase binding
Child terms with annotated genes: transmembrane receptor protein tyrosine kinase adaptor activity (12)
Aspect: molecular function
Evidence codes: IBA biological aspect of ancestor; IEA electronic annotation

Genes annotated directly (2):
- alkal1 (ALK and LTK ligand 1): enables, IEA; IBA
- alkal2 (ALK and LTK ligand 2): enables, IEA; IBA

Genes annotated directly: enables, IEA (4):
- nrtn (neurturin)
- gdnf (glial cell derived neurotrophic factor)
- artn (artemin)
- pspn (persephin)

Genes annotated directly: enables, IBA (16):
acp4, nck1, cblc, mst1, shc2, shc1, angpt1, crkl, ptpn11b, angpt2, shc3, cpne3, crk, shc4, ptpn11, nck2

Further genes annotated to more specific terms (12):
frs2, frs3, gab2, irs1, irs2, irs4, LOC100498409, LOC549936, sh2b1, sh2b2, sh2b3, tradd
